# abnormality of the esophagus

Organism: Homo sapiens
Source: Harmonizome dataset GWASdb SNP-Phenotype Associations
Set type: phenotype
Association: gene-phenotype associations by manual GWAS curation
Measurement: genetic association by data aggregation from genome-wide association and other genetic association studies

An abnormality of the esophagus. (Human Phenotype Ontology, HP_0002031)

Genes (130):
- ALDH2 (aldehyde dehydrogenase 2 family member)
- PLCE1 (phospholipase C epsilon 1)
- ADH1B (alcohol dehydrogenase 1B (class I), beta polypeptide)
- HECTD4 (HECT domain E3 ubiquitin protein ligase 4)
- CHEK2 (checkpoint kinase 2)
- RUNX1 (RUNX family transcription factor 1)
- ACAD10 (acyl-CoA dehydrogenase family member 10)
- HEATR3 (HEAT repeat containing 3)
- SLC52A3 (solute carrier family 52 member 3)
- PDE4D (phosphodiesterase 4D)
- BARX1 (BARX homeobox 1)
- CRTC1 (CREB regulated transcription coactivator 1)
- PLOD3 (procollagen-lysine,2-oxoglutarate 5-dioxygenase 3)
- XBP1 (X-box binding protein 1)
- CHRM2 (cholinergic receptor muscarinic 2)
- ADH4 (alcohol dehydrogenase 4 (class II), pi polypeptide)
- ST6GAL1 (ST6 beta-galactoside alpha-2,6-sialyltransferase 1)
- FCRL6 (Fc receptor like 6)
- PTPDC1 (protein tyrosine phosphatase domain containing 1)
- TRAFD1 (TRAF-type zinc finger domain containing 1)
- BRAP (BRCA1 associated protein)
- CCDC63 (coiled-coil domain containing 63)
- PTPN2 (protein tyrosine phosphatase non-receptor type 2)
- SMG6 (SMG6 nonsense mediated mRNA decay factor)
- SLC22A17 (solute carrier family 22 member 17)
- ITPR2 (inositol 1,4,5-trisphosphate receptor type 2)
- KHDRBS2 (KH RNA binding domain containing, signal transduction associated 2)
- PES1 (pescadillo ribosomal biogenesis factor 1)
- SYK (spleen associated tyrosine kinase)
- NANP (N-acetylneuraminic acid phosphatase)
- HECW1 (HECT, C2 and WW domain containing E3 ubiquitin protein ligase 1)
- KCNQ2 (potassium voltage-gated channel subfamily Q member 2)
- CSNK1A1 (casein kinase 1 alpha 1)
- SLC2A9 (solute carrier family 2 member 9)
- HSP90AA6P (heat shock protein 90 alpha family class A member 6, pseudogene)
- NOC3L (NOC3 like DNA replication regulator)
- SLC39A6 (solute carrier family 39 member 6)
- SEMA5B (semaphorin 5B)
- OCA2 (OCA2 melanosomal transmembrane protein)
- TMC1 (transmembrane channel like 1)
- MTAP (methylthioadenosine phosphorylase)
- PEBP4 (phosphatidylethanolamine binding protein 4)
- CDH17 (cadherin 17)
- FKBP1A (FKBP prolyl isomerase 1A)
- MCC (MCC regulator of Wnt signaling pathway)
- KANK1 (KN motif and ankyrin repeat domains 1)
- CLN3 (CLN3 lysosomal/endosomal transmembrane protein, battenin)
- WWOX (WW domain containing oxidoreductase)
- SREBF2 (sterol regulatory element binding transcription factor 2)
- DGKH (diacylglycerol kinase eta)
- TFDP1 (transcription factor Dp-1)
- IKZF3 (IKAROS family zinc finger 3)
- MUC1 (mucin 1, cell surface associated)
- ALDH1A2 (aldehyde dehydrogenase 1 family member A2)
- TSPAN11 (tetraspanin 11)
- ZFAND5 (zinc finger AN1-type containing 5)
- SGF29 (SAGA complex associated factor 29)
- TEX41 (testis expressed 41)
- FAM167A (family with sequence similarity 167 member A)
- ST6GAL2 (ST6 beta-galactoside alpha-2,6-sialyltransferase 2)
- CUBN (cubilin)
- IL18R1 (interleukin 18 receptor 1)
- JAZF1 (JAZF zinc finger 1)
- AMPH (amphiphysin)
- TBL2 (transducin beta like 2)
- TRPC4 (transient receptor potential cation channel subfamily C member 4)
- ABCC8 (ATP binding cassette subfamily C member 8)
- AGBL4 (AGBL carboxypeptidase 4)
- SHROOM3 (shroom family member 3)
- DIP2B (DIP2 acetate--CoA ligase B (putative))
- PTPRM (protein tyrosine phosphatase receptor type M)
- SULT1A1 (sulfotransferase family 1A member 1)
- ADH1C (alcohol dehydrogenase 1C (class I), gamma polypeptide)
- ATF1 (activating transcription factor 1)
- POSTN (periostin)
- USP18 (ubiquitin specific peptidase 18)
- DOCK9 (dedicator of cytokinesis 9)
- JAZF1-AS1 (JAZF1 antisense RNA 1)
- STAT6 (signal transducer and activator of transcription 6)
- AXDND1 (axonemal dynein light chain domain containing 1)
- HLA-DPA1 (major histocompatibility complex, class II, DP alpha 1)
- ATXN2L (ataxin 2 like)
- LGR4 (leucine rich repeat containing G protein-coupled receptor 4)
- SPNS1 (SPNS lysolipid transporter 1, lysophospholipid)
- LOC646762
- CADM2 (cell adhesion molecule 2)
- ADH1A (alcohol dehydrogenase 1A (class I), alpha polypeptide)
- THOC5 (THO complex subunit 5)
- CLYBL (citramalyl-CoA lyase)
- HLA-DQA1 (major histocompatibility complex, class II, DQ alpha 1)
- IL1RAP (interleukin 1 receptor accessory protein)
- SPARCL1 (SPARC like 1)
- BCAT1 (branched chain amino acid transaminase 1)
- ARHGEF10L (Rho guanine nucleotide exchange factor 10 like)
- HCG18 (HLA complex group 18)
- DOCK2 (dedicator of cytokinesis 2)
- ABHD6 (abhydrolase domain containing 6, acylglycerol lipase)
- ECPAS (Ecm29 proteasome adaptor and scaffold)
- GRID1 (glutamate ionotropic receptor delta type subunit 1)
- ERICH5 (glutamate rich 5)
- AGBL1 (AGBL carboxypeptidase 1)
- OSMR (oncostatin M receptor)
- DSG1 (desmoglein 1)
- SNTB1 (syntrophin beta 1)
- GNAI2 (G protein subunit alpha i2)
- BPTF (bromodomain PHD finger transcription factor)
- FRMD3 (FERM domain containing 3)
- ADH6 (alcohol dehydrogenase 6 (class V))
- CCDC117 (coiled-coil domain containing 117)
- ESRRG (estrogen related receptor gamma)
- TSC22D2 (TSC22 domain family member 2)
- BDNF-AS (BDNF antisense RNA)
- FADS1 (fatty acid desaturase 1)
- PCDH7 (protocadherin 7)
- MTMR3 (myotubularin related protein 3)
- ERC2 (ELKS/RAB6-interacting/CAST family member 2)
- MTHFR (methylenetetrahydrofolate reductase)
- ADARB2 (adenosine deaminase RNA specific B2 (inactive))
- MFHAS1 (multifunctional ROCO family signaling regulator 1)
- CNMD (chondromodulin)
- TMCC1 (transmembrane and coiled-coil domain family 1)
- EPHB1 (EPH receptor B1)
- OSBPL10 (oxysterol binding protein like 10)
- OTX2-AS1 (OTX2 antisense RNA 1)
- DSG3 (desmoglein 3)
- CAMTA1 (calmodulin binding transcription activator 1)
- ELP2 (elongator acetyltransferase complex subunit 2)
- FLJ45872
- AOX1 (aldehyde oxidase 1)
- MIR99AHG (mir-99a-let-7c cluster host gene)

Link: http://jjwanglab.org/gwasdb/gwasdb2/gwasdb2/go_trait/HP:0002031
